Organism: Mus musculus
Source: UniBind robust binding sites (part 4 of 4)
Method: ChIP-seq peaks with a well-placed motif match, within 1000 bases of a transcription start site; from most of the collection's experiments

Genes with a site, most supported first, continued:
ENSMUSG00000099966, Pofut4, Zswim8, Gm23502, Gm37590, Lrmda, Gm32307, Ppif, ENSMUSG00000098609, Pde12, ENSMUSG00000096052, Mir7672, Gm49616, Gm47570, Ncoa4, Chat, ENSMUSG00000097794, Gm28651, ENSMUSG00000115523, Gm49030, Gm49202, Glud1, Shld2, Gm49032, Grid1,
Gm49087, Ear-ps10, Ptger2, ENSMUSG00000086124, Cdkn3, Gm18811, Lgals3, Gm49004, Gm49310, Ttc5, Rnase10, Ear14, Gm49256, Gm22354, Gm8586, Gm49258, Tox4, Rab2b, Or10g1b, Trav10n, ENSMUSG00000105548, Trav10, Trav14-3, Trav12-4, Traj34,
Traj33, Dad1, Oxa1l, Slc7a7, Mmp14, Lrp10, ENSMUSG00000115767, Rem2, Slc7a8, Bcl2l2, Gm20521, Gm23596, Carmil3, Ipo4, Gmpr2, Nedd8, Ripk3, Cbln3, Khnyn, Ctsg, Gzmb, Cpap, Zmym5, 2410022M11Rik, Phf11d,
Cdadc1, ENSMUSG00000114948, ENSMUSG00000101797, Arl11, Spryd7, Trim13, Gata4, Prss52, 4930471C04Rik, Gm48299, Trim35, Mir6539, ENSMUSG00000114621, Nkx2-6, ENSMUSG00000092499, Tnfrsf10b, Bmp1, Nudt18, Xpo7, Rcbtb2, Lpar6, Zc3h13, Gm49200, Cby2, Kctd4,
Gm49009, Rgcc, Kbtbd6, Wbp4, ENSMUSG00000093684, Klf5, Mir5130, Kctd12, Mir17hg, Gpc5, Gm49179, Farp1, Gm54621, Selenop, Ttc33, ENSMUSG00000087532, ENSMUSG00000088749, Lmbrd2, Skp2, Brix1, Rad1, ENSMUSG00000115151, Golph3, 1810049J17Rik, Gm38341,
Basp1, Gm5468, ENSMUSG00000115204, ENSMUSG00000089639, Mir7212, ENSMUSG00000115554, Ank, ENSMUSG00000115161, Dap, Gm49215, Gm48965, Gm9501, ENSMUSG00000115715, Ubr5, Gm49312, Klf10, Gm41307, Dcstamp, Gm33251, Rspo2, Emc2, Gm10373, Eny2, Nudcd1, ENSMUSG00000115339,
Dscc1, Deptor, Gm16006, Trib1, 4930402D18Rik, ENSMUSG00000099295, Gsdmcl2, Cyrib, ENSMUSG00000093695, Adcy8, Efr3a, Sla, Chrac1, Gm24787, Dennd3, Ly6d, Ly6e, Ly6i, Ly6g, ENSMUSG00000099034, Eef1d, Tigd5, BC024139, Cyc1, Hgh1,
Mroh1, Dgat1, Scrt1, Foxh1, Ppp1r16a, Lrrc24, C030006K11Rik, Zfp647, Cacng2, ENSMUSG00000092375, Ift27, Pvalb, ENSMUSG00000098996, Csf2rb, Rac2, Cyth4, Mfng, Card10, Gga1, Polr2f, 1700088E04Rik, Kdelr3, Cby1, Fam227a, Sun2,
Gm16576, Gm49412, Syngr1, Rps19bp1, Enthd1, Gm49553, Pmm1, Snu13, Tnfrsf13c, Smim45, n-R5s41, Tcf20, Pacsin2, Bik, ENSMUSG00000115925, Samm50, Siral2, Lncppara, Cerk, ENSMUSG00000086424, Brd1, 1810021B22Rik, Tymp, Abcd2, Zcrb1,
Pphln1, ENSMUSG00000095169, Arid2, Endou, Vdr, Pfkm, Kansl2, Spmip11, Cacnb3, Rnd1, Prkag1, 4930578M01Rik, Mir6960, C1ql4, Kcnh3, Mcrs1, 1700120C14Rik, Aqp5, Larp4, ENSMUSG00000100084, Slc11a2, Gm5475, ENSMUSG00000084688, Csrnp2, Gm27209,
I730030J21Rik, Scn8a, Acvrl1, Krt86, Gm49501, ENSMUSG00000106412, ENSMUSG00000116129, Zfp740, Itgb7, Gm49480, Sp7, ENSMUSG00000088286, Prr13, Npff, Atf7, Calcoco1, Hoxc12, Hoxc11, Hoxc6, Mir6963, Pde1b, Zfp597, Vasn, Gm15859, Anks3,
Dnaaf8, Clec16a, Gm49960, Gm33155, Bfar, Pphln1-ps1, Ntan1, ENSMUSG00000099314, Nde1, Snai2, Cebpd, Sdf2l1, Ube2l3, Tmem191, Gm18335, ENSMUSG00000116777, Arvcf, ENSMUSG00000087556, Tbx1, Gm20615, Eif2b5, Vwa5b2, Gm49748, Fam131a, Ehhadh,
Gm5809, Gm15651, Fetub, AU015336, P3h2, Il1rap, Gm26569, ENSMUSG00000087605, Gm26419, Pak2, Bex6, Gm25848, Wdr53, Fbxo45, Slc51a, Iqcg, Rpl35a, Slc12a8, Muc13, Sec22a, Kpna1, Wdr5b, Gm49662, Hcls1, ENSMUSG00000084602,
Cox17, ENSMUSG00000095464, Arhgap31, Gm15712, Ccdc191, Gramd1c, Sidt1, Spice1, Boc, Mir3081, Ccdc80, Nectin3, Dzip3, Bbx, ENSMUSG00000094020, Nfkbiz, Tomm70a, Filip1l, Dcbld2, ENSMUSG00000086827, St3gal6, Crybg3, Gm49631, Cadm2, Gbe1,
Nrip1, ENSMUSG00000102344, 4930478L05Rik, Ncam2, Gm49226, App, ENSMUSG00000116582, Urb1, ENSMUSG00000083226, Gm49611, Gm7860, Ifngr2, Atp5po, ENSMUSG00000087190, Mrps6, Slc5a3, Gm49711, ENSMUSG00000097139, Gm49723, Cbr1, ENSMUSG00000076304, Gm48979, Gm49953, Dscam, Tfb1m,
1700102H20Rik, 3300005D01Rik, Dynlt1f, Rnaset2a, Gm49673, Acat2, Wtap, Gm6686, Chd1, BC002059, Gm5165, Riok2, Gm53028, Fpr2, Fpr3, Ppp2r1a, Gm49761, Gm50433, Prss41, Prss30, Mir6965, Abca3, Abca17, Pgp, Mlst8,
Rps2, Snora64, ENSMUSG00000090101, Msrb1, Meiob, Ccdc154, Capn15, 1700022N22Rik, Pgap6, Mrpl28, Rgs11, Gm50254, Bak1, Itpr3, Ip6k3, Grm4, Gm49803, ENSMUSG00000002250, Rpl10a, Gm49889, Tulp1, ENSMUSG00000066170, ENSMUSG00000097714, ENSMUSG00000095947, Mapk14,
Kctd20, ENSMUSG00000117080, Stk38, ENSMUSG00000117050, Rab44, BC004004, ENSMUSG00000117575, Tmem217b, ENSMUSG00000103207, Gm50252, ENSMUSG00000089622, U2af1, Hsf2bp, Rrp1b, Pdxk-ps, Brd4, Zfp81, Zfp101, Marchf2, Kank3, Smim40, H2-K2, Hsd17b8, Gm50335, H2-Ob,
H2-Ab1, H2-Eb2, Pbx2, C4b, Cfb, 1110038B12Rik, Gm25744, Lsm2, ENSMUSG00000073415, Ly6g5b, D17H6S53E, Gm20522, Bag6, H2-D1, Gm18733, H2-Q6, Gm52987, Cchcr1, Tcf19, Sfta2, Ddr1, ENSMUSG00000086867, 4833427F10Rik, Flot1, Mdc1,
Nrm, 2410017I17Rik, H2-T7, ENSMUSG00000092265, Gm20545, ENSMUSG00000084750, Gm20454, Trim26, Trim15, Zfp57, Gabbr1, ENSMUSG00000090556, H2-M2, Crisp3, Crisp1, Clic5, Aars2, Slc29a1, 1600014C23Rik, F630040K05Rik, Vegfa, Abcc10, Mir6976, Rrp36, Mea1,
Klhdc3, Bicral, Mrps10, Ccnd3, Mdfi, Gm9191, Zfp119b, Ebi3, Mpnd, Uhrf1, Ranbp3, Ndufa11, Vmac, Tubb4a, Nudt12, Gm24730, Fbxl17, Dreh, Twsg1, Themis3, ENSMUSG00000073374, Dlgap1, Gm41611, Myl12b, Lclat1,
Xdh, Gm50028, Crim1, ENSMUSG00000117648, Gm37555, Gm49985, Atl2, ENSMUSG00000117375, Cdkl4, Tmem178, Slc8a1, Mta3, Srbd1, Pigf, Cript, Mcfd2, Gm30794, ENSMUSG00000117414, Gm50040, Msh6, Fbxo11, Mettl4, 2700099C18Rik, Zeb1, ENSMUSG00000103138,
Mpp7, Usp14, Lama3, Ttc39c, Gm50063, ENSMUSG00000117573, Cabyr, Psma8, Rnf125, Nol4, Fhod3, ENSMUSG00000054745, ENSMUSG00000097363, Ercc3, Mir6361, Pkd2l2, Egr1, Snora74a, Paip2, Gm50163, Slc23a1, Sting1, Ndufa2, Ik, Gm50122,
Rell2, Ndfip1, Kctd16, Pggt1b, ENSMUSG00000088804, Ticam2, Cd63-ps, Ppic, Gramd2b, Phax, Aldh7a1, ENSMUSG00000118153, Chsy3, Ndst1, ENSMUSG00000080779, Tcof1, Slc6a7, ENSMUSG00000097324, Ablim3, Sh3tc2, Txnl1, Wdr7, ENSMUSG00000118101, Gm50228, Gm46618,
Ptpn2, Mc5r, ENSMUSG00000117889, Gm17943, Me2, Cxxc1, Rpl17, Gm23301, Gm26202, Snord58b, Katnal2, Ark2n, ENSMUSG00000056682, Pstpip2, Hsbp1l1, Slc66a2, ENSMUSG00000118254, Galr1, Gm50416, Timm21, Cd226, Gal, 1810055G02Rik, Gm36608, ENSMUSG00000117739,
Unc93b1, Clcf1, ENSMUSG00000117873, Syt12, Tmem151a, ENSMUSG00000118263, Sart1, ENSMUSG00000117959, Mus81, Ovol1, ENSMUSG00000117861, Ap5b1, Kcnk7, Fam89b, ENSMUSG00000098462, Slc25a45, Mrpl49, Fau, Sac3d1, Gm50151, Slc22a12, Catsperz, Ppp1r14b, Fermt3, Mark2,
Atl3, Stx5a, Tex54, Nxf1, ENSMUSG00000118261, Gng3, Incenp, ENSMUSG00000118100, Gm50324, Fads3, Fads1, ENSMUSG00000118330, Tmem138, Cyb561a3, 4930524O05Rik, Tmem109, Ms4a20, Ms4a1, Ms4a4a, Ms4a6c, ENSMUSG00000088598, Osbp, Fam111a, Or9q1, Gna14,
C730002L08Rik, Gda, Smc5, Gm50310, ENSMUSG00000118001, Rfx3, D930032P07Rik, Slc1a1, Gm9895, Rcl1, Insl6, Mlana, Brd10, 9130016M20Rik, Atad1, Gm29946, Lipn, ENSMUSG00000080678, Lipa, Ifit3, Ifit3b, ENSMUSG00000098742, Hhex, Gm38345, Exoc6,
Cyp26a1, Myof, ENSMUSG00000069554, Noc3l, Ccnj, Frat2, Pgam1, Zdhhc16, Exosc1, Gm23113, Marveld1, Cutc, Cox15, Gm24400, Dnmbp, Gm50334, Lzts2, Sfxn3, Npm3, Gm15491, Elovl3, Psd, 2310034G01Rik, Gm24610, Ina,
Gm50339, Gm26085, Mxi1, Gpam, ENSMUSG00000118099, Gucy2g, Acsl5, Habp2, Casp7, Tdrd1, Trub1, Atrnl1, Pdzd8, ENSMUSG00000110210, ENSMUSG00000117790, Csf2ra, Prpf18, Mcm10, Camk1d, Echdc3, ENSMUSG00000075534, ENSMUSG00000103570, Gm13293, Trdmt1, St8sia6,
Spag6, 4930447M23Rik, Arhgap21, Gm13375, Enkur, Thnsl1, Gm13357, Abi1, Yme1l1, Mastl, Psd4, Nsmf, ENSMUSG00000092845, Gm13387, Cysrt1, Man1b1, Fut7, Paxx, Bmyc, Card9, Dipk1b, Snhg7os, Slc2a6, AA645442, Gtf3c5,
Cfap77, Slc27a4, Zer1, Lrrc8a, ENSMUSG00000100747, Gm14471, Miga2, Ptges, ENSMUSG00000084143, Tor1a, Slc25a25, Gm37169, St6galnac6, Cdk9, Sh2d3c, Stxbp1, Rpl12, Snora65, ENSMUSG00000085087, Angptl2, Zbtb34, ENSMUSG00000085463, Mapkap1, Hspa5, Rabepk,
Phf19, Gm13448, Rab14, Gsn, Gm43761, ENSMUSG00000081421, Lhx6, Mrrf, Rbm18, ENSMUSG00000081496, Zbtb26, ENSMUSG00000065127, Kynu, Qtman, Zeb2os, ENSMUSG00000098367, ENSMUSG00000099117, Kif5c, Gm13488, Nr4a2, Gpd2, ENSMUSG00000054181, Pkp4, Ccdc148, 5330411J11Rik,
Cd302, Rbms1, ENSMUSG00000086881, Gm13616, Stk39, ENSMUSG00000109667, Lrp2, Phospho2, Cfap210, Pdk1, Gpr155, ENSMUSG00000087176, Gm28230, Hoxd4, Ift70a1, 4930440I19Rik, ENSMUSG00000083691, Gm22606, Dusp19, Zc3h15, Itgav, Gm13684, Calcrl, Gm52948, Ube2l6,
Prg3, Ssrp1, P2rx3, Celf1, Mir6999, ENSMUSG00000087018, Gm13780, Phf21a, Mir7000, D930015M05Rik, Cry2, Cd82, Accs, Ttc17, Gm13905, ENSMUSG00000085110, Ldlrad3, Ehf, Gm13996, Abtb2, ENSMUSG00000076233, Pax6, ENSMUSG00000077705, 4930533B01Rik, Arhgap11a,
D330050G23Rik, Gm13985, Bmf, Gm14137, Ltk, Tmem62, Snord3b-ps2, Slc28a2, Slc30a4, 4930517E11Rik, ENSMUSG00000086416, ENSMUSG00000085797, Dtwd1, Fam227b, Gm17555, ENSMUSG00000089480, Itpripl1, Astl, Mtln, Bub1, Gm14029, Ckap2l, Gm14023, ENSMUSG00000081888, Snrpb,
Gm24451, Idh3b, Cpxm1, Mrps26, 4930473A02Rik, Lzts3, Ap5s1, ENSMUSG00000082044, Smox, Rassf2, AU019990, Gm22245, Crls1, Gm14104, ENSMUSG00000081243, ENSMUSG00000085709, Plcb4, Ndufaf5, Esf1, Macrod2, ENSMUSG00000086450, Rps13-ps6, Polr3f, Dzank1, Gm11759,
ENSMUSG00000092758, Nkx2-4, ENSMUSG00000086509, Cd93, Gm14120, Gm25866, Zfp1001, Cst7, Angpt4, Rbck1, Trib3, ENSMUSG00000093306, Ttll9, Tspyl3, Eif2s2, Gm14257, Uqcc1, Gm15557, Aar2, Dsn1, ENSMUSG00000077990, Gm20412, Gm826, Mafb, Gm14254,
Dbndd2, Wfdc6a, Ube2c, ENSMUSG00000086453, Cdh22, Gm25569, Slc35h1, Gm14437, Sulf2, Gm14267, Cse1l, ENSMUSG00000083661, B4galt5, Cebpb, Gm14321, Stx16, Gm20721, Gm14410, Gm14403, Zfp972, Adrm1, Gata5, Col9a3, Mir124a-3, ENSMUSG00000098051,
Gm14398, Gmeb2, Prpf6, Pcmtd2, Gm23592, Il7, Mrps28, Zfp704, Fabp5, Pmp2, Impa1, Ca2, Sirpd, Sirpb1b, Cp, Gm43674, Tbl1xr1, Gm25152, Mir466q, Mynn, Gm37834, Pik3ca, Ttc14, Bltp1, Cetn4,
Bbs12, Gm43439, Hspa4l, Larp1b, ENSMUSG00000106000, Gm38357, Mgarp, Rab33b, Gm38160, Setd7, 5031434O11Rik, Mgst2, Gm37526, Gm20750, Gm37007, Lhfpl6, Gm42901, Ufm1, Supt20, Gm43098, 1700007F19Rik, ENSMUSG00000104586, Sucnr1, P2ry1, ENSMUSG00000102564,
Gm22279, 1110032F04Rik, Gm17641, Ift80, Smc4, Ppm1l, Gm3513, Map9, Mnd1, Trim2, Tmem154, Fbxw7, Sh3d19, Etv3, Mrpl24, Crabp2, Ttc24, Rhbg, Cct3, Tsacc, Mir7011, ENSMUSG00000104333, Dap3, Rusc1, Clk2,
Krtcap2, Trim46, Gm22642, Gm55835, Hax1, Gm19710, Gm24608, Mir7669, Rab13, Rps27, S100a3, Gm42674, ENSMUSG00000105819, S100a10, Celf3, Snx27, Pogz, Tmod4, Gm128, Cers2, ENSMUSG00000093424, Hmgb1-ps5, Ensa, ENSMUSG00000106383, Mir7014,
Mrps21, Sf3b4, ENSMUSG00000097204, Gm22027, H2ac19, Fcgr1, ENSMUSG00000064796, Terc, Polr3gl, Ankrd34a, Lix1l, Cd160, Acp6, Prkab2, Gm5544, Gm18982, ENSMUSG00000082415, Igsf3, Mab21l3, ENSMUSG00000084760, Magi3, ENSMUSG00000105355, Cd53, Or11i1, Slc6a17,
Alx3, Gstm3, Gnai3, Psma5, ENSMUSG00000085102, ENSMUSG00000088185, Gm43435, Gm27244, ENSMUSG00000106108, Gm43109, Cdc14a, Gm26358, 1700061I17Rik, Rwdd3, Tlcd4, Gclm, Mir7657, Pde5a, Synpo2, Mettl14, Gm42970, Col25a1, Gm43349, Lef1, Lef1os1,
Dkk2, Gm22322, Ints12, Gstcd, Ppa2, Gm43254, ENSMUSG00000106069, Cxxc4, ENSMUSG00000104710, Gm18330, Ppp3ca, Ddit4l, Gm43691, Adh7, Gm43724, Stpg2, Bmpr1b, Gm24457, Gm24728, Sh3glb1, Ccn1, ENSMUSG00000097183, 2410004B18Rik, Gm25627, Ssx2ip,
ENSMUSG00000048652, ENSMUSG00000084343, Nexn, Usp33, Gm43833, Gm24395, Rabggtb, ENSMUSG00000065463, Gm24494, 1810013D15Rik, Cth, Ankrd13c, Tmem68, Tgs1, Lyn, Rps20, Gm24016, Plag1, Chchd7, Penk, ENSMUSG00000085996, Bpnt2, Fam110b, Gm24337, Gm37689,
ENSMUSG00000092724, ENSMUSG00000084215, Ndufaf6, Esrp1, Virma, Cibar1, ENSMUSG00000084408, Ndufaf4, Pm20d2, Cnr1, Rars2, Orc3, Slc35a1, Mob3b, Gm12388, ENSMUSG00000082008, Smu1, Nol6, Gm26084, Kif24, Nudt2, Rpp25l, Spata31g1, Rusc2, Arhgef39,
Tln1, Creb3, Fam221b, Tmem8b, Gne, ENSMUSG00000102880, Polr1e, Gm829, Ccdc180, Tdrd7, Xpa, Anp32b, Nans, Coro2a, Alg2, Sec61b, ENSMUSG00000098518, Stx17, Erp44, Invs, Msantd3, Tmeff1, Zfp189, Mrpl50, Rad23b,
Klf4, Ctnnal1, ENSMUSG00000085654, Ptpn3, Orm2, Nfib, Gm11415, Rps6, Focad, Gm49890, ENSMUSG00000085377, Junos, Tm2d1, ENSMUSG00000088548, I0C0044D17Rik, Dock7, Ak4, Dnajc6, Plpp3, Acot11, Cdcp2, Yipf1, Ndc1, Zfyve9, Eps15,
Rnf11, 4930522H14Rik, ENSMUSG00000084673, Lrrc41, Uqcrh, Rad54l, ENSMUSG00000028700, Ccdc17, C530005A16Rik, Prdx1, ENSMUSG00000086417, Eif2b3, ENSMUSG00000070834, 9530034E10Rik, Elovl1, Gm12862, Foxj3, Frg2f1, Gm12959, Ctps1, Cited4, Heyl, Pabpc4, Cdca8, Airim,
Stk40, Ago3, Psmb2, Gm12939, Smim12, ENSMUSG00000087470, Zscan20, Trim62, Sync, Tssk3, Fam229a, Fam167b, Txlna, ENSMUSG00000073753, Serinc2, Laptm5, Tmem200b, Gm50475, ENSMUSG00000083368, Phactr4, Sesn2, Gm12981, Gm22767, Ahdc1, Wasf2,
Gpr3, Sytl1, Nudc, Sfn, Pigv, Gm29942, Zpld2, Rsrp1, Srrm1, ENSMUSG00000081136, Ifnlr1, Id3, ENSMUSG00000066178, 1700037C06Rik, Gm13001, Hspg2, Alpl, Camk2n1, Akr7a5, Slc66a1, ENSMUSG00000083404, Gm21969, Arhgef10l, Crocc, Cplane2,
Epha2, Plekhm2, Efhd2, Gm29367, Gm13059, Fhad1os1, ENSMUSG00000081838, Pdpn, Mfn2, Mad2l2, Fbxo6, Fbxo44, Fbxo2, Gm13206, Exosc10, Gm13209, ENSMUSG00000070572, Tmem201, ENSMUSG00000084807, ENSMUSG00000085097, Vamp3, Hes5, Gm20421, Tmem240, 1500002C15Rik,
Ccnl2, Aurkaip1, Tnfrsf4, Noc2l, ENSMUSG00000106658, Cdk6, Pex1, Rbm48, Akap9, Fzd1, Gm43728, ENSMUSG00000086528, Sri, Gm15730, Gm42686, Gm42676, Rsbn1l, Pmpcb, Psmc2, Dnajc2, ENSMUSG00000088359, Gm43566, Rint1, Gm55895, ENSMUSG00000086769,
Cdk5, Gbx1, ENSMUSG00000067719, Mir671, 1700096K18Rik, Rbm33, Ube3c, Gm43386, Tmem214, Emilin1, Slc30a3, ENSMUSG00000107265, Fndc4, Gm43659, Gpn1, ENSMUSG00000107142, ENSMUSG00000107015, Gm43809, Mrpl33, Mir3473e, Rbks, Babam2, Plb1, Ppp1cb, Gm43312,
Gm15613, Gm50482, Tmem129, Tacc3, Nsd2, Slc75a1, Rgs12, Gm15650, Sorcs2, Grpel1, 2210406O10Rik, Tbc1d14, Gm42507, Mrfap1, Slc2a9, Zfp518b, Rab28, ENSMUSG00000107193, Cc2d2a, Gm43181, Cd38, Gm43177, Gm43176, Pi4k2b, Sel1l3,
Gm45495, Gm40304, Rbpj, ENSMUSG00000094244, ENSMUSG00000083100, Gm43836, Gm42565, Tlr6, Rfc1, Pds5a, Gm22929, Gm43343, Apbb2, Shisa3, ENSMUSG00000106947, ENSMUSG00000085363, Gm42466, Atp8a1, Gm5108, Yipf7, Guf1, ENSMUSG00000107291, Corin, Gm43717, Zar1-ps,
Dcun1d4, Rasl11b, Gm42599, Kit, ENSMUSG00000107061, Kdr, Nmu, Gm34648, Utp3, Cox18, Rassf6, Cxcl5, Cxcl1, Cxcl2, Cdkl2, ENSMUSG00000060183, Gm2673, Stbd1, Sowahb, Antxr2, Gm42759, ENSMUSG00000089062, Gm15844, Gm25721, ENSMUSG00000097877,
Thoc2l, Gbp10, ENSMUSG00000106438, Lrrc8b, Rps15a-ps5, Hfm1, Brdt, Gfi1, ENSMUSG00000090030, Rpl5, Ccdc18, Tmed5, Gm7118, Pigg, Gm43081, Pcgf3, Fgfrl1, Zfp1007, ENSMUSG00000072762, Pxmp2, A630023P12Rik, Grk3, Crybb3, ENSMUSG00000106191, Gm43353,
Mir7229, Cmklr1, Ficd, Tmem119, Ssh1, Usp30, Myo1h, Rpl37rt, Pop5, Gm13829, Bicdl1, Prkab1, Tesc, Gm42545, Hrk, Gm43052, Tbx3, Gm10390, Slc8b1, Drc10, Tpcn1, Oas1c, Oas1b, Oas1d, Ptpn11,
Trafd1, Gm42020, Gm43571, Ccdc63, Hvcn1, P2rx7, P2rx4, ENSMUSG00000087336, Bcl7a, Gm15751, Gm42425, Pitpnm2, Gm37415, Kmt5a, Rilpl1, Gm43034, Gtf2h3, Eif2b1, Gm32585, Bri3bp, Aacs, Glt1d1, Septin14, Psph, Gusb,
Kctd7, Ndufa12-ps, Gtf2ird1, Gm42882, Gm42885, ENSMUSG00000106691, Eif4h, Abhd11, Gm43372, Abhd11os, Baz1b, ENSMUSG00000106913, Pom121, Hip1, Tmem120a, Hspb1, Ywhag, Mir7035, Sh2b2, Ift22, Serpine1, Ache, Gm42456, Srrt, Gigyf1,
Nyap1, ENSMUSG00000106478, Zfp113, ENSMUSG00000089783, Gm43645, Zfp157, Zfp68, Gm42815, ENSMUSG00000106127, Adap1, Zfand2a, Micall2, Psmg3, Gm43195, Gm42805, Amz1, Gna12, Card11, ENSMUSG00000093344, Sdk1, Foxk1, Daglb, Bhlha15, Baiap2l1, Dmrt1i,
Mir7039, Ptcd1, Cpsf4, Zfp655, Rasl11a, Pdx1, Plut, ENSMUSG00000057157, D5Ertd605e, Flt1, Slc46a3, Mtus2, Gm15721, Slc7a1, ENSMUSG00000106733, 8430423G03Rik, Gm15409, Gm15411, Hsph1, ENSMUSG00000106674, Gm43129, ENSMUSG00000106734, Ppp1r9a, Pon3, Dlx6os2,
Rpa3, Umad1, Gm45062, Coxfa4, Gpr85, Gm42852, Gm26738, Pot1a, Impdh1, Gm17172, Flnc, Irf5, Rncr4, Gm42895, Wdr91, Nup205, Creb3l2, Trim24, D630045J12Rik, Ubn2, Clec2l, Kdm7a, Gm49041, Dennd11, Ssbp1,
Trbv1, Gm38276, Tas2r144, Tcaf1, Tpk1, Rny1, Mir704, Zfp956, Lrrc61, AI854703, ENSMUSG00000108117, Ccdc126, Fam221a, Cycs, 5430402O13Rik, ENSMUSG00000085412, Hoxa2, Hoxaas2, Hoxa6, Hoxa10, Hibadh, Gm24355, ENSMUSG00000108060, Plekha8, Adcyap1r1,
Herc3, Tigd2, 2610300M13Rik, Mad2l1, Gng12, ENSMUSG00000053442, Il23r, Gm22425, Igkv14-130, ENSMUSG00000076530, Rpia, Rpl34-ps1, Rnf103, Snord94, ENSMUSG00000108371, Vamp5, Sh2d6, Dnah6, ENSMUSG00000107440, Gcfc2, Hk2, Gm32591, Rtkn, Cd207, Cyp26b1,
ENSMUSG00000072950, Sfxn5, Cct7, Egr4, Gm43588, Snrpg, C87436, A430078I02Rik, ENSMUSG00000101655, D6Ertd527e, Aplf, E230015B07Rik, ENSMUSG00000108120, Gm44187, Rpn1, Ruvbl1, Plxna1, Aldh1l1, Gm44123, Gm45218, ENSMUSG00000097462, Lmod3, Gm44439, Itpr1, Oxtr,
Srgap3, Gm44081, Mtmr14, Jagn1, Gm43963, Gm44331, Tamm41, Syn2, ENSMUSG00000097486, Mir7660, Efcab12, Ift122, ENSMUSG00000092625, Zfand4, Gm44154, Zfp239, Zfp248, Zfp9, Cacna1c, Lrtm2, Rad52, ENSMUSG00000097831, Gm16199, Mir706, Cecr2,
ENSMUSG00000093409, Atp6v1e1, Aicda, C3ar1, Clec4a4, Clec4e, 1700027F06Rik, C1rb, Ptpn6, P3h3, Ing4, Gm44597, Iffo1, Mir8113, Rad51ap1, Ferry3, Tspan9, ENSMUSG00000056771, Gm44371, ENSMUSG00000030363, Clec2h, Clec12a, Klrd1, Gm44828, Gm17088,
Lrp6, Fam234b, Emp1, Gm44401, H2aj, ENSMUSG00000105415, Wbp11, BC049715, Gm44069, Eps8, Strap, Cmas, Gm7457, ENSMUSG00000072677, Sox5os3, Gm25373, ENSMUSG00000085414, Mir295, Mir294, Mir291b, Mir293, Gm20553, Oscar, Lair1, Lilra5,
Rdh13, Eps8l1, Gm15494, Gm15873, Syt5, Tmem150b, Tmem238, Isoc2b, Isoc2a, Nat14, Ssc5d, Ccdc106, Gm15510, Gm45069, Zfp667, Gm16306, Smim17, ENSMUSG00000110243, Clcn4, Mir5620, Zfp329, Zfp324, Zfp446, Zfp541, Meis3,
Gm45508, Tmem160, Slc1a5, Ptgir, Pnma8c, Mir3100, Opa3, Vasp, ENSMUSG00000097266, ENSMUSG00000108854, A930016O22Rik, Exoc3l2, Ppp1r37, Nectin2, Gm16184, Zfp61, ENSMUSG00000088354, Kcnn4, Gm4598, Tex101, Pou2f2, Mir7048, Tmem145, 4732471J01Rik, Ceacam2,
ENSMUSG00000108579, Gm44641, ENSMUSG00000084974, Sertad3, Zfp59, Zfp974, Gm26891, Paf1, Med29, Gm6518, Ccer2, Gm44702, Spint2, Zfp74, ENSMUSG00000063623, Zfp382, Zfp146, Gm5113, Capns1, Sdhaf1, ENSMUSG00000109467, Gm44662, Gramd1a, Gpi1, Gm45096,
ENSMUSG00000093153, Gm35611, Cep89, Faap24, Ankrd27, Rgs9bp, Ccne1, Pop4, Gm28453, AW146154, Gm20449, Gm44539, Klk1b16, Gm45122, 1700028J19Rik, 2410002F23Rik, Gm28496, Emc10, Garin5a, Atf5, ENSMUSG00000074141, Nup62, Cpt1c, Irf3, Rras,
Fcgrt, Rpl14-ps1, Trpm4, Ntf5, Gys1, Ruvbl2, Nucb1, Uevld, Tmem86a, Gm45474, ENSMUSG00000108950, Gm44822, Nipa2, ENSMUSG00000087178, Atp10a, Gm27252, E030018B13Rik, Gm23042, Synm, Gm45102, Gm39027, Igf1r, Mctp2, Gm44734, Gm7580,
Slco3a1, ENSMUSG00000069196, Aen, Gm44815, Polg, ENSMUSG00000108599, Mir9-3, Pex11a, Wdr93, Gm44950, Zfp710, Gm44951, Furin, Gm44851, Crtc3, Nmb, Sec11a, ENSMUSG00000109401, 2900076A07Rik, 3110040N11Rik, Gm45845, Gm45016, Gm10160, Mex3b, ENSMUSG00000109383,
Tmc3, Stard5, Gm16638, Tlnrd1, Hikeshi, Ccdc83, Ccdc90b, Gm15416, Gm44633, Ndufc2, Myo7a, Acer3, Mogat2, Snord15b, Gm7067, Gm44571, Gm37716, ENSMUSG00000099137, Coa4, Mir3102, ENSMUSG00000109171, Fchsd2, Stard10, ENSMUSG00000110195, Anapc15,
Gm45312, Gm45313, Il18bp, Xntrpc, Xndc1, Art1, Or51d1, Trim6, Trim30a, Or52n4, Arfip2, ENSMUSG00000089847, Gm45799, Dnhd1, Nlrp10, Lmo1, Rpl27a, Snora3, 1600010M07Rik, Gm45515, Adm, ENSMUSG00000109749, Ampd3, B430319F04Rik, Lyve1,
Irag1, Tead1, ENSMUSG00000085945, Btbd10, Psma1, Calcb, ENSMUSG00000077644, Plekha7, Gm45153, Tmc5, Knop1, Iqck, Mosmo, ENSMUSG00000097343, Scnn1g, Ndufab1, Ern2, Nsmce1, Gm30928, Apobr, Tlcd3b, Fimp1, Taok2, Sez6l2, Asphd1,
Pagr1a, Pagr1b, ENSMUSG00000064429, Zfp553, Zfp771, ENSMUSG00000108760, Zfp764l1, Fbrs, Rnf40, Cfap119, Ctf2, Zfp668, Kat8, Pycard, Gm45205, Gm44850, Zfp696, Nsmce4a, ENSMUSG00000050189, Gm10584, Gm44891, Eef1akmt2, Edrf1, Clrn3, Ppp2r2d,
Mapk1ip1, Spef1l, Zfp511, Tubgcp2, Msx3, Zfp941, Ifitm6, Cdhr5, Eps8l2, Rplp2, Pnpla2, Cracr2b, Tollip, ENSMUSG00000109592, Krtap5-3, Lsp1, Igf2, Igf2os, Cd81, R74862, Gm37235, ENSMUSG00000099240, Kcnq1ot1, Cdkn1c, Slc67a1,
Phlda2, Tnfrsf23, Gm14376, Ppfia1, ENSMUSG00000073778, ENSMUSG00000096999, LTO1, Bc1, Mrgprf, Gm16180, Pex11g, Fcor, Gm39121, Trappc5, Gm45231, Zfp958, Shcbp1, Efnb2, ENSMUSG00000040467, Abhd13, 9530052E02Rik, ENSMUSG00000110245, Ankrd10, Mir7238, Tex29,
ENSMUSG00000091443, Tfdp1, Gas6, Tdrp, Cln8, BB014433, Angpt2, Xkr5, 6820431F20Rik, Defb52, Slc25a15, 1810012K16Rik, Vdac3, Gpat4, ENSMUSG00000103925, Gins4, Htra4, Lsm1, Bag4, Kcnu1, Gm45413, Gm45266, Snord13, Ppp2cb, Ubxn8,
ENSMUSG00000109880, Gm45566, Fgf20, Micu3, Mir7666, Cyp4v3, Snx25, Gm15634, Gm30931, Acsl1, Gm45479, Rwdd4a, Trappc11, Ing2, ENSMUSG00000074357, Spcs3, Hpgd, Sap30, Cpe, Klhl2, Marchf1, Gm15356, Gm32568, Naf1, ENSMUSG00000087266,
Gm19170, Lpl, ENSMUSG00000110594, Gatad2a, Sugp1, Mau2, Nr2c2ap, Slc25a42, ENSMUSG00000087408, ENSMUSG00000109523, ENSMUSG00000110052, Uba52, Jund, ENSMUSG00000080058, Slc5a5, Map1s, Aprt-ps, Ccdc194, Niban3, Colgalt1, B3gnt3, Or2z9, Rab8a, Gm16091, Gm39197,
Gm45406, Gm30329, Gm8077, Noazfp, Gm45449, Elmod2, Or10k2, Ndufb7, Gipc1, C330011M18Rik, Gm26887, Cacna1a, Syce2, Klf1, Zfp791, Cks1brt, ENSMUSG00000106513, Gm45504, Gm45427, Crnde, Gnao1, Gm30606, Amfr, Gm15889, Ccl22,
Cx3cl1, Adgrg1, Katnb1, Usb1, Zfp319, Csnk2a2, Cfap263, Cmtm4, Terb1, Nol3, Matcap1, ENSMUSG00000110611, Elmo3, Kctd19, Lrrc36, Dpep2, Dpep2nb, Smpd3, Cdh1, Chtf8, ENSMUSG00000102271, Txnl4b, Dhx38, Hp, Dhodh,
Pkd1l3, Atxn1l, Nudt7, Gm23677, Maf, Cmc2, Cenpn, ENSMUSG00000085688, Mlycd, Mbtps1, Gm15684, Gm38379, Gse1, Mir7687, Gm18709, Mthfsd, Foxc2, Rnf166, Ctu2, Cdt1, Cbfa2t3, Cdh15, Ankrd11, 2810013P06Rik, Chmp1a,
Spata33, Spata2l, Fanca, Tcf25, Tubb3, Rhou, 4732419C18Rik, Gm45866, Sprtn, Exoc8, Disc1, Irf2bp2, Gm26397, Gucy1a2, Gm47741, Mmp1b, Mmp10, Mmp7, Tmem123, Birc2, Birc3, Jrkl, Gm17571, ENSMUSG00000111097, Fut4,
1700012B09Rik, Mre11a, Ankrd49, Gpr83, Taf1d, Zfp426, Fbxl12os, Gm48069, Pin1, Olfm2, Gm50491, Eif3g, Icam1, Cdc37, Pde4a, Gm48478, Bbs9, Vps26b, Ncapd3, St14, Prdm10, 4930517E14Rik, Nfrkb, Gm31408, Gm47536,
Ets1, Srpra, Foxred1, Cdon, Gm25630, Tmem218, Ccdc15, Esam, Siae, Vwa5a, Gm48277, Clmp, Gm16096, Ubash3b, 1700063D05Rik, ENSMUSG00000093745, Oaf, Rnf26, Gm26737, Gm49380, ENSMUSG00000097617, Hyou1, ENSMUSG00000111088, Gm47205, Gm47230,
Fxyd2, Pcsk7, Rnf214, A830035O19Rik, Pafah1b2, Zpr1, Gm47544, Sdhd, Timm8b, Dixdc1, Fdx1, ENSMUSG00000099213, Mir6244, Gm47957, Tnfaip8l3, Nrg4, Tmem266, Pstpip1, Snx33, Neil1, Mpi, Arid3b, Sema7a, Islr2, Nr2e3,
2300009A05Rik, Gm16759, Smad3, Gm36033, Rab11a, Rasl12, Mtfmt, Gm17749, Tpm1, Anxa2, ENSMUSG00000086399, Gm24615, Rnf111, ENSMUSG00000096160, Aqp9, Cgnl1, Gm37105, Pigb, Pigbos1, Leo1, Gm34654, Gm47829, Fbxo9, Cilk1, ENSMUSG00000087052,
Eef1a1, Cox7a2, Filip1, ENSMUSG00000111827, Hmgn3, Gm29054, Sh3bgrl2, Gm39384, Gm29164, Gm36927, Tpbg, Ube3d, Dop1a, Rwdd2a, Pgm3, Me1, A330041J22Rik, Nt5e, Gm38214, Gm26082, Gm23707, Gm37993, Mthfs, Tbc1d2b, Slc9a9,
Rasa2, ENSMUSG00000102097, Stag1, Msl2, 4932413F04Rik, Gm29154, Nphp3, Gm33054, Atp2c1, Twf2, Rpl29, Abhd14b, Abhd14a, Dcaf1, Gm37612, Dock3, ENSMUSG00000092963, Cish, Sema3b, Gm23856, Uba7, Amigo3, Ndufaf3, ENSMUSG00000092915, ENSMUSG00000103103,
Mir191, Slc26a6, Pfkfb4, Gm38004, Shisa5, Smarcc1, Elp6, Nbeal2, Prss44, Ccrl2, Bcl2a1c, 4930520O04Rik, Cmtm8, Gpd1l, ENSMUSG00000098127, Tgfbr2, Gm31410, Azi2, Gm33460, Plcd1, Wdr48, Gm2449, Csrnp1, Xirp1, Cx3cr1,
ENSMUSG00000111792, Rpsa, Gm24044, Gm37111, Gm38642, Myrip, Entpd3, 5830454E08Rik, Gm34425, Vipr1, Lyzl4, Sec22c, Snrk, Abhd5, Gm47128, Tcaim, Tmem42, Gm9856, Gm49323, Gm23323, Sacm1l, Ppp2r3d, Plp2, Tfe3, Gripap1,
Slc35a2, Wdr13, Cybb, Gm25728, AA414768, Maoa, Mir221, Mir222, Uba1, Il13ra1, Slc25a5, Rpl39, Nkap, Gria3, Aifm1, Gpr119, Rbmx2, Mbnl3, Phf6, Rtl8c, ENSMUSG00000058932, Mmgt1, Mcf2, Mamld1, Idh3g,
Ssr4, Mecp2, ENSMUSG00000064981, Mir7091, Plxna3, Fam3a, Pls3, Tbl1x, Tasl, Eif2s3x, Spin4, Pja1, Pdzd11, Kif4, Nono, Rps4x, Phka1, Mir421, Mir374b, Mir374c, Magee1, Chmp1b2, Tent5d, Brwd3, 2810403D21Rik,
Cstf2, ENSMUSG00000102207, Zmat1, Slc25a53, Rnf128, Morc4, Irs4, ENSMUSG00000086426, Acsl4, ENSMUSG00000081463, Gm8199, Alg13, Vcf2, ENSMUSG00000082423, Klf8, Gm15156, ENSMUSG00000055109, Sms, ENSMUSG00000081222, Sh3kbp1, Rs1, ENSMUSG00000088709, Gm15201, Ctps2, Rnf138rt1,
Cltrn, G530011O06Rik

Transcription factor: Usf2 (upstream transcription factor 2)
